Gene set: PMC2783241__F2
Species: Homo sapiens
Database: Harmonizome dataset PFOCR Pathway Figure Associations 2023
Description: Kidney development: from ureteric bud formation to branching morphogenesis (Pathway Figure Optical Character Recognition, )
Study: PMC2783241
Link: https://pfocr.wikipathways.org/figures/PMC2783241__F2.html
Set type: pathway

Genes (9):
- GREM1 (gremlin 1, DAN family BMP antagonist)
- BMP4 (bone morphogenetic protein 4)
- SPRY1 (sprouty RTK signaling antagonist 1)
- GDNF (glial cell derived neurotrophic factor)
- GATA3 (GATA binding protein 3)
- HGF (hepatocyte growth factor)
- RET (ret proto-oncogene)
- EGF (epidermal growth factor)
- WNT11 (Wnt family member 11)
